# thoracic duct

Organism: Danio rerio
Source: ZFIN single-gene phenotypes, by affected structure or process
Aspect: zebrafish anatomy

The thoracic duct is the first perfused lymphatic, located between the dorsal aorta and posterior cardinal vein.

Genes whose perturbation gives this phenotype (61):
- lamc3 (laminin subunit gamma 3): (absent) nim5Tg; y1Tg + MO1-lamc3 + MO4-tp53 ZDB-PUB-180209-2
- flt4 (fms related receptor tyrosine kinase 4): (aplastic) nz150Tg + MO3-flt4 ZDB-PUB-140607-9; (absent) flt4<um131/um131>; y1Tg ZDB-PUB-160914-3; (malformed) flt4<um131/+>; y1Tg ZDB-PUB-160914-3; 20 more
- sox18 (SRY-box transcription factor 18): (hypoplastic) sox18<sa12315/sa12315>; y171Tg; y251Tg ZDB-PUB-231002-148; (decreased amount) sox18<sa12315/sa12315>; y1Tg ZDB-PUB-231002-148; (malformed) sox18<sa12315/sa12315>; y1Tg ZDB-PUB-231002-148; 11 more
- notch1b (notch receptor 1b): (absent) y1Tg + MO2-notch1b ZDB-PUB-101213-1; (wholeness) y1Tg + MO2-notch1b ZDB-PUB-101213-1
- spred1 (sprouty related EVH1 domain containing 1): (absent) nz101Tg + MO4-spred1 ZDB-PUB-180321-6; (hypoplastic) nz101Tg + MO4-spred1 ZDB-PUB-180321-6
- foxf1 (forkhead box F1): (absent) y1Tg + MO1-foxf1 + MO4-tp53 ZDB-PUB-180703-5
- lyve1a (lymphatic vessel endothelial hyaluronic receptor 1a): (agenesis) y1Tg + MO2-lyve1a ZDB-PUB-141209-19
- acaa2 (acetyl-CoA acyltransferase 2): (absent) y1Tg + MO1-acaa2 ZDB-PUB-180509-9; (lymph vessel development decreased occurrence) y1Tg + MO1-acaa2 ZDB-PUB-180509-9
- itga9 (integrin subunit alpha 9): (absent) y1Tg; y206Tg + MO3-itga9 ZDB-PUB-150307-2; (absent) y1Tg; y206Tg + MO2-itga9 ZDB-PUB-150307-2
- svep1 (sushi, von Willebrand factor type A, EGF and pentraxin domain containing 1): (aplastic) y1Tg + MO1-svep1 ZDB-PUB-170210-7
- notch2 (notch receptor 2): (wholeness) WT + MO1-notch2 ZDB-PUB-101213-1; (absent) WT + MO1-notch2 ZDB-PUB-101213-1
- arap3 (ArfGAP with RhoGAP domain, ankyrin repeat and PH domain 3): (hypoplastic) s896Tg; y1Tg + MO3-arap3 ZDB-PUB-131121-24; (hypoplastic) s896Tg; y1Tg + MO2-arap3 ZDB-PUB-131121-24
- hoxc9a (homeobox C9a): (hypoplastic) y1Tg + MO1-hoxc9a ZDB-PUB-130403-17
- aplnra (apelin receptor a): (has fewer parts of type endothelial cell) s896Tg; y7Tg + MO6-aplnra ZDB-PUB-140127-22
- stab1 (stabilin 1): (hypoplastic) y1Tg + MO2-stab1 ZDB-PUB-130403-17; (hypoplastic) y1Tg + MO1-stab1 ZDB-PUB-130403-17
- bmpr2a (bone morphogenetic protein receptor type 2a): (has fewer parts of type lymphatic system endothelial cell) s896Tg; y7Tg + MO4-bmpr2a ZDB-PUB-140513-390
- nfatc1 (nuclear factor of activated T cells 1): (increased size) y171Tg; y251Tg + MO1-nfatc1 ZDB-PUB-190904-2; (increased size) nfatc1<y617/y617>; y251Tg ZDB-PUB-190904-2; (increased size) y171Tg; y251Tg + MO2-nfatc1 ZDB-PUB-190904-2
- prkd1 (protein kinase D1): (absent) y1Tg + MO1-prkd1 (AB) ZDB-PUB-130805-28; (absent) y1Tg + MO2-prkd1 (AB) ZDB-PUB-130805-28
- lpar1 (lysophosphatidic acid receptor 1): (aplastic) y1Tg + MO1-lpar1 ZDB-PUB-080714-11; (decreased size) y1Tg + MO1-lpar1 ZDB-PUB-080714-11; (aplastic) y1Tg + MO2-lpar1 ZDB-PUB-080714-11; 1 more
- rasgrp4 (RAS guanyl releasing protein 4): (hypoplastic) y1Tg + MO1-rasgrp4 ZDB-PUB-121206-7; (hypoplastic) y1Tg + MO2-rasgrp4 ZDB-PUB-121206-7
- mmp13b (matrix metallopeptidase 13b): (decreased amount) mmp13b<zf3746/zf3746>; y1Tg/y1Tg ZDB-PUB-211129-9; (decreased amount) mmp13b<zf3746/zf3746>; zf3743Tg/zf3743Tg ZDB-PUB-211129-9; (lymphatic endothelial cluster decreased amount) mmp13b<zf3746/zf3746>; um13Tg/um13Tg; y7Tg/y7Tg ZDB-PUB-211129-9
- nr2f2 (nuclear receptor subfamily 2, group F, member 2): (immature) y1Tg + MO1-nr2f2 ZDB-PUB-110613-5; (morphology) nr2f2<hu10330/hu10330>; hu5333Tg; hu7135Tg ZDB-PUB-140502-14
- apln (apelin): (has fewer parts of type endothelial cell) s896Tg; y7Tg + MO1-apln ZDB-PUB-140127-22
- nrp2a (neuropilin 2a): (decreased length) y1Tg + MO1-nrp2a ZDB-PUB-100719-62; (absent) y1Tg + MO1-nrp2a ZDB-PUB-100719-62
- pkd1a (polycystic kidney disease 1a): (malformed) pkd1a<hu5855/hu5855> ZDB-PUB-140513-85; (absent) pkd1a<hu5855/hu5855>; hu5333Tg; y1Tg ZDB-PUB-140513-85; (malformed) pkd1a<hu5855/hu5855>; hu5333Tg; y1Tg ZDB-PUB-140513-85
- mcamb (melanoma cell adhesion molecule b): (decreased length) y1Tg + MO3-mcamb ZDB-PUB-170809-6; (decreased amount) TU + MO3-mcamb ZDB-PUB-170809-6; (malformed) y1Tg + MO3-mcamb ZDB-PUB-170809-6; 5 more
- pkd2 (polycystic kidney disease 2): (malformed) hu5333Tg; y1Tg + MO4-pkd2 ZDB-PUB-140513-85; (absent) hu5333Tg; y1Tg + MO4-pkd2 ZDB-PUB-140513-85; (malformed) WT + MO4-pkd2 ZDB-PUB-140513-85
- prox3 (prospero homeobox 3): (aplastic) y1Tg + MO1-prox3 ZDB-PUB-101027-48; (decreased length) WT + MO2-prox3 ZDB-PUB-120111-12
- junba (JunB proto-oncogene, AP-1 transcription factor subunit a): (absent) y1Tg + CRISPR1-junba ZDB-PUB-151016-18
- f2r (coagulation factor II thrombin receptor): (decreased amount) f2r<zf3742/zf3742>; y1Tg/y1Tg ZDB-PUB-211129-9; (lymphatic endothelial cluster decreased amount) f2r<zf3742/zf3742>; um13Tg/um13Tg; y7Tg/y7Tg ZDB-PUB-211129-9; (spatial pattern) f2r<zf3742/zf3742>; y1Tg/y1Tg ZDB-PUB-211129-9
- mir126a (microRNA 126a): (absent) y1Tg + CRISPR1-mir126a + CRISPR2-mir126a ZDB-PUB-161030-17; (hypoplastic) y1Tg + MO1-mir126a ZDB-PUB-161030-17; (absent) y1Tg + MO1-mir126a ZDB-PUB-161030-17; 1 more
- mafba (MAF bZIP transcription factor Ba): (absent) mafba<uq4bh/uq4bh>; nz101Tg; y7Tg ZDB-PUB-150809-5
- dre-mir-221 (microRNA 221): (aplastic) y1Tg + MO1-dre-mir-221 ZDB-PUB-120223-3
- elmo1 (engulfment and cell motility 1 (ced-12 homolog, C. elegans)): (aplastic) y1Tg + MO2-elmo1 ZDB-PUB-100518-16
- ptger3 (prostaglandin E receptor 3 (subtype EP3)): (aplastic/hypoplastic) y1Tg + MO2-ptger3 ZDB-PUB-190523-3; (aplastic/hypoplastic) y1Tg + MO1-ptger3 ZDB-PUB-190523-3
- mmp2 (matrix metallopeptidase 2): (hypoplastic) hu4453Tg + MO3-mmp2 ZDB-PUB-120412-4; (hypoplastic) y1Tg + MO3-mmp2 ZDB-PUB-120412-4
- dcc (DCC netrin 1 receptor): (aplastic) y1Tg/+ + MO1-dcc ZDB-PUB-110811-31
- grb2b (growth factor receptor bound protein 2b): (absent) grb2b<hu6987/hu6987>; hu5333Tg; hu7135Tg ZDB-PUB-210309-4; (absent) grb2b<mu404/mu404> ZDB-PUB-210309-4; (absent) grb2b<hu6987/hu6987>; hu9236Tg; nkuasgfp1aTg ZDB-PUB-210309-4
- stab2 (stabilin 2): (hypoplastic) y1Tg + MO3-stab2 ZDB-PUB-130403-17; (hypoplastic) y1Tg + MO2-stab2 ZDB-PUB-130403-17
- bach2a (BACH transcriptional regulator 2a): (lymphangiogenesis decreased process quality) y1Tg + MO1-bach2a ZDB-PUB-200307-2
- dre-mir-182 (microRNA 182): (absent) y1Tg + MO3-dre-mir-182 + MO4-tp53 ZDB-PUB-151016-18
- cpt1aa (carnitine palmitoyltransferase 1Aa (liver)): (lymph vessel development decreased occurrence) y1Tg + MO1-cpt1aa ZDB-PUB-180509-9; (absent) y1Tg + MO2-cpt1aa ZDB-PUB-180509-9; (lymph vessel development decreased occurrence) y1Tg + MO2-cpt1aa ZDB-PUB-180509-9; 1 more
- gnai2a (G protein subunit alpha i2a): (decreased amount) y1Tg/y1Tg + MO1-gnai2a ZDB-PUB-211129-9; (decreased amount) gnai2a<zf3745/zf3745>; y1Tg/y1Tg ZDB-PUB-211129-9; (spatial pattern) y1Tg/y1Tg + MO1-gnai2a ZDB-PUB-211129-9; 1 more
- ccbe1 (collagen and calcium binding EGF domains 1): (aplastic) nz150Tg + MO1-ccbe1 ZDB-PUB-140607-9; (absent) ccbe1<hu3613/hu3613>; s896Tg; y1Tg ZDB-PUB-140502-15; (lymphangiogenesis decreased process quality) nz150Tg + MO1-ccbe1 ZDB-PUB-140607-9; 5 more
- etsrp (ETS1-related protein): (absent) ci5Tg; y1Tg + MO2-etsrp ZDB-PUB-180513-11; (absent) nim5Tg; y1Tg + MO2-etsrp ZDB-PUB-180513-11; (absent) etsrp<y11/y11>; nim5Tg; y1Tg ZDB-PUB-180513-11; 1 more
- dll4 (delta like canonical Notch ligand 4): (absent) hu5333Tg; y1Tg + MO4-dll4 ZDB-PUB-131029-2; (wholeness) y1Tg + MO3-dll4 + MO4-dll4 ZDB-PUB-101213-1; (absent) y1Tg + MO3-dll4 + MO4-dll4 ZDB-PUB-101213-1; 1 more
- gipc1 (GIPC PDZ domain containing family, member 1): (decreased length) y1Tg + MO1-gipc1 ZDB-PUB-100719-62; (absent) y1Tg + MO1-gipc1 + MO2-gipc1 ZDB-PUB-100719-62; (absent) y1Tg + MO1-gipc1 ZDB-PUB-100719-62
- junbb (JunB proto-oncogene, AP-1 transcription factor subunit b): (absent) y1Tg + CRISPR1-junbb ZDB-PUB-151016-18
- ntn1a (netrin 1a): (aplastic) y1Tg/+ + MO2-ntn1a ZDB-PUB-110811-31
- vegfc (vascular endothelial growth factor c): (lymphangiogenesis decreased process quality) vegfc<hu5055/hu5055>; nz150Tg ZDB-PUB-140607-9; (malformed) vegfc<um18/+>; y1Tg ZDB-PUB-160914-3; (lymph vessel development decreased occurrence) vegfc<um18/um18>; y1Tg ZDB-PUB-160914-3; 22 more
- mir30a (microRNA 30a): (aplastic) y1Tg + MO1-mir30a ZDB-PUB-130710-115
- cxcr4a (C-X-C motif chemokine receptor 4a): (lymphangiogenesis decreased process quality) nz150Tg + MO8-cxcr4a ZDB-PUB-140607-9
- hhex (hematopoietically expressed homeobox): (intersegmental vessel absent) hhex<s722/s722>; nz101Tg ZDB-PUB-180715-2; (intersegmental vessel absent) hhex<s721/s721>; nz101Tg; s843Tg ZDB-PUB-180715-2; (intersegmental vessel absent) hhex<s722/s722>; nz101Tg; s843Tg ZDB-PUB-180715-2; 1 more
- zap70 (zeta chain of T cell receptor associated protein kinase 70): (aplastic) y1Tg + MO2-zap70 ZDB-PUB-100126-14
- cxcl12a (C-X-C motif chemokine ligand 12a): (lymphangiogenesis decreased process quality) nz150Tg + MO6-cxcl12a ZDB-PUB-140607-9
- smad5 (SMAD family member 5): (has fewer parts of type lymphatic system endothelial cell) s896Tg; y7Tg + MO6-smad5 ZDB-PUB-140513-390
- cpt1ab (carnitine palmitoyltransferase 1Ab (liver)): (absent) y1Tg + MO1-cpt1ab ZDB-PUB-180509-9; (lymph vessel development decreased occurrence) y1Tg + MO1-cpt1ab ZDB-PUB-180509-9
- syk (spleen tyrosine kinase): (aplastic) y1Tg + MO1-syk ZDB-PUB-100126-14
- psen1 (presenilin 1): (wholeness) WT + MO8-psen1 ZDB-PUB-101213-1; (absent) WT + MO8-psen1 ZDB-PUB-101213-1
- prox1a (prospero homeobox 1a): (aplastic) y1Tg + MO1-prox1a ZDB-PUB-080309-22; (decreased length) prox1a<i278/i278>; hu5333Tg; hu7135Tg ZDB-PUB-140502-14; (absent) ncv2Tg; ncv8Tg + MO1-prox1a ZDB-PUB-150115-9
- bmpr2b (bone morphogenetic protein receptor type 2b): (has fewer parts of type lymphatic system endothelial cell) s896Tg; y7Tg + MO3-bmpr2b ZDB-PUB-140513-390

Identifier: ZFA:0005110
Parent terms: is a anatomical entity; is a axial lymph vessel
